Organism: Arabidopsis thaliana
Source: Gene Ontology annotations
Aspect: biological process
Evidence codes: IMP mutant phenotype

Genes annotated directly (1):
- AT1G60995 (S3 self-incompatibility locus-linked pollen protein): acts upstream of or within, IMP PMID:31712757

GO term: regulation of sterol biosynthetic process
Any process that modulates the frequency, rate or extent of a sterol biosynthetic process.
Identifier: GO:0106118
Parent terms: is a regulation of steroid biosynthetic process
Regulates: regulates sterol biosynthetic process
